Organism: Homo sapiens
Source: ChEA3, Enrichr query co-occurrence library
Content: the 300 genes that most often appear with the factor in gene lists submitted for enrichment analysis

Co-occurring genes (298):
NCOA3 EGR1 COLEC11 PDPK1 BHLHE40 FEM1C LRIG1 SERPINB8 POLR1G PIK3R1 LCOR ACADSB SIRT1 JUN KLF6 JMJD1C HOOK2 SRCAP MBNL2 BTG2 CPEB4 KLHL24 CHD6 CREBRF ARID5B
POLR1B IL6ST SLC38A2 BCLAF1 PIGU ARRDC3 JMY CDKN1A HOOK1 CHD1 TCF7L2 PTP4A1 SGK1 ATF3 PRNP DDIT4 TSC22D3 TXNIP ARID4B EFNA2 CHD2 NR1D2 BRIP1 PXDN ELL2
HECA SPAG9 CCNT2 MYC ZNF292 JUNB PKN1 NFAT5 AURKB TRAF3 MELTF RICTOR MED13 CTDSP2 MCL1 ARID4A YOD1 PDCD4 SKIL PNISR NLRP6 AFF4 SBDS ID2 GADD45B
MIER3 CREB1 HNRNPU MEF2A RORA PELI1 DUSP12 ZBTB44 NRIP1 MAP4K5 FOXP1 ZFP36 SLC38A1 RSBN1 TBC1D15 CYLD AHNAK PGAP3 TCF12 VEGFA MIER1 GDNF ZBTB10 ABCA1 HBP1
ERBIN NR3C1 EPRS1 FBXL3 EPC2 BCL6 STK17B RASA2 NFKBIA EIF5 NFIL3 DDR2 DMTF1 KDM7A HOOK3 CHD9 PBRM1 IVNS1ABP FZD9 ZEB1 RBM39 PTEN CNOT6L GNPDA1 FOS
PHF20L1 PFKFB3 MCM2 PCF11 DPYSL2 BAZ2B MBNL1 UGCG CHEK2 PHIP CSRNP1 EIF1 SON DHX15 ETNK1 SLC25A36 STAG2 IRS2 NAMPT LNPEP MXI1 HIPK3 RBBP6 RB1CC1 PRPF38B
CPEB2 ATRX B3GNT2 CLK4 PLEKHA1 DDIT3 NIPBL CELSR1 PRKCSH NUFIP2 ROCK2 HIF1A SMAD5 SMAD4 MRPS7 MRTFA CEBPB MTF2 DHX8 DDX21 TOB1 SOS1 ITM2C PPP1CB CSGALNACT2
RNF138 KLF9 PHF3 CISD2 KDM3A FOXO3 PCMTD1 GADD45A USP47 DLEC1 MYCBP2 NFKBIZ BCL2L11 INSIG1 MAP3K2 TSC22D2 TIA1 SNRK CITED2 MSI2 OSER1 CBLB NEK7 MDM4 PKN2
SMG1 DDX3X PPP4R3B GNA13 AZIN1 FOXN2 PHC3 KLF3 TNFAIP3 GPBP1 SATB1 ANKRD12 CD44 RNF38 YTHDC1 WSB1 LUC7L3 HSP90AA1 SREK1 BBX PTP4A3 GLS2 ZEB2 FOXO1 TIPARP
SESN1 PAPOLA OXR1 USP25 BRWD1 ZFAND5 VCPIP1 NR4A2 HERPUD1 IRF2BP2 OSBPL8 FOXN3 HIVEP1 TRIM33 MXD1 NKTR CHORDC1 MYLIP ZNF148 SGK3 BCL2 GLUL ID3 MLF2 RFX7
SERINC1 BTG1 ATXN1 SOX4 MATR3 UBR3 NFE2L2 ELF2 PPTC7 RSRC2 SETD2 GCC2 RRM2B FYN ITGA6 MBD1 ARHGAP5 MEF2C LRRC58 KLF13 ETS1 ZMYM5 ZMAT3 AFF1 MTHFD2
DNAJB9 GADD45G TRIB1 MORC3 FANCA RAB11FIP2 TMF1 BNIP2 FKBP5 SMARCA2 INO80D PPP1R15B SP3 TMEM106B RAB8B PPM1A MAP3K1 FCHO2 TNRC6B KIF5B RPS6KB1 KLF7 KMT2C

Transcription factor: IKZF5 (IKAROS family zinc finger 5)
